# Cortex cell, Skin

Organism: Mus musculus
Source: CellMarker 2.0
Tissue: Skin
Condition: normal

Marker genes (8):
- Dapl1 (death associated protein-like 1): experiment (PMID 32109378)
- Hspb1 (heat shock protein family B (small) member 1): experiment (PMID 32109378)
- Krt31 (keratin 31): experiment (PMID 32109378)
- Krt35 (keratin 35): experiment (PMID 32109378)
- Krt36 (keratin 36): experiment (PMID 32109378)
- Rnaset2b (ribonuclease T2B): experiment (PMID 32109378)
- Selenbp1 (selenium binding protein 1): experiment (PMID 32109378)
- Tagln3 (transgelin 3): experiment (PMID 32109378)

Cell Ontology: CL:1000596
Papers: The Molecular Anatomy of Mouse Skin during Hair Growth and Rest. Cell stem cell 2020 (PMID 32109378)
